Tiliqua rugosa: curated Gene Ontology annotations
Source: UniProt-GOA
Evidence codes: ISS sequence or structural similarity

extracellular region (cellular component, GO:0005576)
- FGA (Fibrinogen alpha chain): located in, ISS
